PIR (Homo sapiens): relations recorded in curated interaction databases

PIR interacts with ACAT2 (BioGRID) [PMID 26344197]; ACO2 (BioGRID) [PMID 35831314]; ADK (BioGRID) [PMID 26344197]; AGR2 (BioGRID) [PMID 30575818]; ANXA1 (BioGRID) [PMID 35831314]; ANXA11 (BioGRID) [PMID 35831314]; ANXA7 (BioGRID) [PMID 26344197]; ARHGDIA (BioGRID) [PMID 22939629]; ASS1 (BioGRID) [PMID 26344197]; BCAR1 (BioGRID) [PMID 33001583]; BCL3 (IntAct/BioGRID) [PMID 10362352, 25680527]; C11orf54 (BioGRID) [PMID 26344197]; C2orf68 (IntAct/BioGRID) [PMID 26186194, 28514442, 33961781]; CAPG (BioGRID) [PMID 26344197]; CFL1 (BioGRID) [PMID 26344197]; CFL2 (BioGRID) [PMID 26344197]; CLNS1A (BioGRID) [PMID 22939629]; CRYZ (BioGRID) [PMID 35831314]; DAZAP1 (BioGRID) [PMID 26344197]; DCXR (BioGRID) [PMID 26344197]; DDX39A (BioGRID) [PMID 32393512]; DSTN (BioGRID) [PMID 26344197]; FAHD1 (BioGRID) [PMID 26344197]; FAHD2A (BioGRID) [PMID 35831314]; FGB (IntAct/BioGRID) [PMID 28514442, 33961781].
PIR interacts with FH (BioGRID) [PMID 26344197]; FKBP1A (BioGRID) [PMID 35831314]; FUBP1 (BioGRID) [PMID 26344197]; GNPDA1 (BioGRID) [PMID 26344197]; GNPDA2 (BioGRID) [PMID 26344197]; GOT1 (BioGRID) [PMID 26344197]; GRHPR (BioGRID) [PMID 26344197]; GSR (BioGRID) [PMID 26344197]; HMGCL (BioGRID) [PMID 26344197]; HNF4A (BIND) [PMID 14988562]; HSPA8 (BioGRID) [PMID 32687490]; HSPE1 (BioGRID) [PMID 26344197]; HTRA2 (BioGRID) [PMID 26344197]; KHDRBS1 (IntAct/BioGRID) [PMID 30021884]; KLHL20 (IntAct/BioGRID) [PMID 26186194, 28514442, 33961781]; MAP1LC3B (BioGRID) [PMID 33545068]; MIF (BioGRID) [PMID 26344197, 35831314]; MT1X (BioGRID) [PMID 35831314]; NANS (BioGRID) [PMID 26344197]; NFIX (BioGRID/HPRD) [PMID 9079676]; NFKBIA (BioGRID) [PMID 10362352]; NIT2 (BioGRID) [PMID 35831314]; NME2 (BioGRID) [PMID 35831314]; NXF1 (BioGRID) [PMID 22658674]; PARK7 (BioGRID) [PMID 26344197].
PIR interacts with PDCD6IP (BioGRID) [PMID 26344197]; PEBP1 (BioGRID) [PMID 35831314]; PFN1 (BioGRID) [PMID 35831314]; PMM2 (BioGRID) [PMID 35831314]; PPIA (BioGRID) [PMID 26344197]; PPP2CA (BioGRID) [PMID 22939629]; PSMB2 (BioGRID) [PMID 22939629]; PTGR1 (BioGRID) [PMID 35831314]; PUF60 (BioGRID) [PMID 33961781]; RACK1 (BioGRID) [PMID 26344197]; RIN3 (IntAct/BioGRID) [PMID 32552912]; SEC14L2 (BioGRID) [PMID 35831314]; SELENBP1 (BioGRID) [PMID 35831314]; SIN3A (BioGRID) [PMID 26344197]; SMAD9 (BIND/IntAct/BioGRID/HPRD) [PMID 15231748]; SNX3 (BioGRID) [PMID 26344197]; SOD1 (BioGRID) [PMID 26344197]; SOD2 (BioGRID) [PMID 35831314]; SPEN (BioGRID) [PMID 22939629]; SRI (BioGRID) [PMID 26344197]; SRXN1 (BioGRID) [PMID 26344197]; STAM (BioGRID) [PMID 22939629]; SUGT1 (BioGRID) [PMID 22939629]; TIA1 (BioGRID) [PMID 26344197]; TIAL1 (BioGRID) [PMID 26344197].
PIR interacts with TKFC (BioGRID) [PMID 35831314]; TKT (BioGRID) [PMID 26344197]; TRIM67 (BioGRID) [PMID 36215168]; UBE2L3 (BioGRID) [PMID 26344197]; UBL7 (BioGRID) [PMID 22939629]; ZRANB1 (BioGRID) [PMID 35944360].